Organism: Caenorhabditis elegans
Source: Alliance of Genome Resources disease annotations
Evidence codes: IEA electronic annotation

Associated genes (3):
- enpp-1 (Ectonucleotide pyrophosphatase/phosphodiesterase C27A7.1;NUC domain-containing protein): implicated via orthology, IEA based on ENPP1 (Hsa); IEA based on Enpp1 (Mmu)
- C27A7.3 (Ectonucleotide pyrophosphatase/phosphodiesterase C27A7.1;Ectonucleotide pyrophosphatase/phosphodiesterase C27A7.3): implicated via orthology, IEA based on Enpp1 (Mmu); IEA based on ENPP1 (Hsa)
- dbl-1 (Protein dbl-1): implicated via orthology, IEA based on BMP4 (Hsa)

Disease: ossification of the posterior longitudinal ligament of spine
A connective tissue disease characterized by ectopic ossification of the posterior longitudinal spinal ligament resulting in spinal cord compression, myelopathy and hyperreflexia.
Identifier: DOID:0060887
Synonyms: OPLL
Parent terms: is a Ossification of Posterior Longitudinal Ligament
